microRNA set: maintenance of protein location in cell (GO:0032507)
Species: Mus musculus
Database: miEAA, GO Annotations indirect mature

microRNAs (41):
mmu-miR-129-1-3p, mmu-miR-129-2-3p, mmu-miR-129-5p, mmu-miR-149-5p, mmu-miR-15a-5p, mmu-miR-17-5p, mmu-miR-181a-5p, mmu-miR-1843a-5p, mmu-miR-1896, mmu-miR-190a-5p, mmu-miR-1958, mmu-miR-199a-5p, mmu-miR-19b-3p, mmu-miR-203-3p, mmu-miR-2139, mmu-miR-223-3p, mmu-miR-24-3p, mmu-miR-26a-5p, mmu-miR-297a-5p, mmu-miR-301b-3p, mmu-miR-3064-5p, mmu-miR-3081-3p, mmu-miR-3085-3p, mmu-miR-30a-3p, mmu-miR-30a-5p,
mmu-miR-30b-3p, mmu-miR-30c-1-3p, mmu-miR-3110-5p, mmu-miR-335-3p, mmu-miR-340-5p, mmu-miR-34b-5p, mmu-miR-362-5p, mmu-miR-425-5p, mmu-miR-466d-5p, mmu-miR-466i-5p, mmu-miR-466k, mmu-miR-466l-5p, mmu-miR-5125, mmu-miR-690, mmu-miR-758-3p, mmu-miR-9-5p
